microRNA set: GO0031528 microvillus membrane
Species: Mus musculus
Database: miEAA, miRWalk GO mature

microRNAs (6):
- mmu-miR-122-5p
- mmu-miR-124-3p
- mmu-miR-199a-5p
- mmu-miR-200a-3p
- mmu-miR-324-3p
- mmu-miR-9-5p
